Organism: Homo sapiens
Source: miEAA, miRTarBase mature

microRNAs (20):
- hsa-miR-15a-3p
- hsa-miR-181a-5p
- hsa-miR-181b-5p
- hsa-miR-181c-5p
- hsa-miR-181d-5p
- hsa-miR-193b-3p
- hsa-miR-24-3p
- hsa-miR-335-5p
- hsa-miR-3657
- hsa-miR-4262
- hsa-miR-4292
- hsa-miR-4299
- hsa-miR-4308
- hsa-miR-4316
- hsa-miR-4710
- hsa-miR-5008-5p
- hsa-miR-6089
- hsa-miR-6791-5p
- hsa-miR-7855-5p
- hsa-miR-877-3p

microRNA set: TMEM94
